GO term: response to nicotine
Species: Homo sapiens
Database: Gene Ontology annotations
Description: Any process that results in a change in state or activity of a cell or an organism (in terms of movement, secretion, enzyme production, gene expression, etc.) as a result of a nicotine stimulus.
Identifier: GO:0035094
Parent terms: is a response to chemical
Child terms with annotated genes: behavioral response to nicotine (8); cellular response to nicotine (7)
Aspect: biological process
Evidence codes: IBA biological aspect of ancestor; IDA direct assay; IEA electronic annotation; ISS sequence or structural similarity

Genes annotated directly (7):
- BCL2 (BCL2 apoptosis regulator): involved in, IDA PMID:12421819
- CHRNA4 (cholinergic receptor nicotinic alpha 4 subunit): involved in, IDA PMID:12189247; IBA
- CHRNA5 (cholinergic receptor nicotinic alpha 5 subunit): involved in, IBA; IEA
- CHRNA7 (cholinergic receptor nicotinic alpha 7 subunit): involved in, IDA PMID:12189247; IDA PMID:8145738; ISS (occurs in hippocampal formation)
- CHRNB2 (cholinergic receptor nicotinic beta 2 subunit): involved in, IDA PMID:12189247; IEA
- HMOX1 (heme oxygenase 1): involved in, IDA PMID:18205746
- MAPK1 (mitogen-activated protein kinase 1): involved in, ISS (occurs in hippocampal formation); IEA

Genes annotated directly: involved in, IEA (26):
- PNOC (prepronociceptin)
- ABAT (4-aminobutyrate aminotransferase)
- TACR1 (tachykinin receptor 1)
- CASP3 (caspase 3)
- PDX1 (pancreatic and duodenal homeobox 1)
- NTRK1 (neurotrophic receptor tyrosine kinase 1)
- OPRK1 (opioid receptor kappa 1)
- VCAM1 (vascular cell adhesion molecule 1)
- NKX6-1 (NK6 homeobox 1)
- GABBR1 (gamma-aminobutyric acid type B receptor subunit 1)
- PPP1R9B (protein phosphatase 1 regulatory subunit 9B)
- GPX1 (glutathione peroxidase 1)
- OPRD1 (opioid receptor delta 1)
- CREB1 (cAMP responsive element binding protein 1)
- PENK (proenkephalin)
- GNAT3 (G protein subunit alpha transducin 3)
- EDN1 (endothelin 1)
- ATP1A2 (ATPase Na+/K+ transporting subunit alpha 2)
- MT-ND4 (mitochondrially encoded NADH dehydrogenase 4)
- SLC6A3 (solute carrier family 6 member 3)
- FOSB (FosB proto-oncogene, AP-1 transcription factor subunit)
- DRD2 (dopamine receptor D2)
- MMP2 (matrix metallopeptidase 2)
- IL13 (interleukin 13)
- KCNK1 (potassium two pore domain channel subfamily K member 1)
- AVP (arginine vasopressin)

Genes annotated directly: involved in, IBA (5):
CHRNA3, CHRNA2, CHRNB3, CHRNA1, CHRNA6

Further genes annotated to more specific terms (8):
- TNF (tumor necrosis factor)
- BAD (BCL2 associated agonist of cell death)
- RELA (RELA proto-oncogene, NF-kB subunit)
- GRM2 (glutamate metabotropic receptor 2)
- CHRNB1 (cholinergic receptor nicotinic beta 1 subunit)
- B2M (beta-2-microglobulin)
- NFKB1 (nuclear factor kappa B subunit 1)
- PPARA (peroxisome proliferator activated receptor alpha)
